mesenchyme development
Gallus gallus, Gene Ontology annotations

The process whose specific outcome is the progression of a mesenchymal tissue over time, from its formation to the mature structure. A mesenchymal tissue is made up of loosely packed stellate cells.

Identifier: GO:0060485
Synonyms: mesenchymal development
Parent terms: is a tissue development; is a animal gross anatomical part developmental process; part of animal organ development
Child terms with annotated genes: endocardial cushion development (23); paraxial mesoderm development (1); lateral mesoderm development (4); mesenchymal cell differentiation (70); lung-associated mesenchyme development (1); sclerotome development (5); kidney mesenchyme development (5); mesenchyme morphogenesis (21)
Aspect: biological process
Evidence codes: IEA electronic annotation

Genes annotated directly: involved in, IEA (6):
SMAD2, LOC769000, PRICKLE1, BMP2, BMP7, A0A8V0XY91

Further genes annotated to more specific terms (91):
- A0A8V0XN14
- A0A8V0Z636
- A0A8V1A1Q0
- ACTA2 (actin, alpha 2, smooth muscle, aorta)
- ADAMTS5 (ADAM metallopeptidase with thrombospondin type 1 motif 5)
- AKNA (AT-hook transcription factor)
- ANXA6 (annexin A6)
- ATVR1 (serine/threonine-protein kinase receptor)
- BMP4 (bone morphogenetic protein 4)
- BMP5 (bone morphogenetic protein 5)
- BMPR1A (bone morphogenetic protein receptor type 1A)
- BMPR2 (bone morphogenetic protein receptor type 2)
- BVES (blood vessel epicardial substance)
- CCNB1 (cyclin B1)
- CDC42 (cell division cycle 42)
- CDH2 (cadherin 2)
- CDH5 (cadherin 5)
- CER1 (cerberus 1, DAN family BMP antagonist)
- CHRD (chordin)
- CTNNA2 (catenin alpha 2)
- DDX17 (DEAD-box helicase 17)
- DDX5 (DEAD-box helicase 5)
- DLG5 (discs large MAGUK scaffold protein 5)
- EOMES (eomesodermin)
- EPB41L5 (erythrocyte membrane protein band 4.1 like 5)
- ERBB4 (erb-b2 receptor tyrosine kinase 4)
- FGF1 (fibroblast growth factor 1)
- FGF2 (fibroblast growth factor 2)
- FGFR1 (fibroblast growth factor receptor 1)
- FN1 (fibronectin 1)
- FRZB (frizzled related protein)
- GATA4 (GATA binding protein 4)
- GATA5 (GATA binding protein 5)
- GFAP (glial fibrillary acidic protein)
- GSC (goosecoid homeobox)
- HAND2 (heart and neural crest derivatives expressed 2)
- HAS2 (hyaluronan synthase 2)
- HEYL (hes related family bHLH transcription factor with YRPW motif like)
- HIF1A (hypoxia inducible factor 1 alpha subunit)
- ISL1 (ISL LIM homeobox 1)
- JAG1 (jagged canonical Notch ligand 1)
- KBTBD8 (kelch repeat and BTB domain containing 8)
- LOXL2 (lysyl oxidase like 2)
- LRP6 (LDL receptor related protein 6)
- MSX1 (msh homeobox 1)
- NELL2 (neural EGFL like 2)
- NOG (noggin)
- NOLC1 (nucleolar and coiled-body phosphoprotein 1)
- NOS3 (nitric oxide synthase 3)
- NOTCH1 (notch 1)
- NRP1 (neuropilin 1)
- NRP2 (neuropilin 2)
- OLFM1 (olfactomedin 1)
- OSR1 (odd-skipped related transciption factor 1)
- PAX1 (paired box 1)
- PDCD6 (programmed cell death 6)
- PEF1 (penta-EF-hand domain containing 1)
- PHACTR4 (phosphatase and actin regulator 4)
- PHOX2B (paired like homeobox 2b)
- PTN (pleiotrophin)
- RADIL (Rap associating with DIL domain)
- RANBP3L (RAN binding protein 3 like)
- RBPJ (recombination signal binding protein for immunoglobulin kappa J region)
- SCX (scleraxis bHLH transcription factor)
- SEMA3A (semaphorin 3A)
- SEMA3C (semaphorin 3C)
- SEMA3D (semaphorin 3D)
- SEMA3F (semaphorin 3F)
- SFRP2 (secreted frizzled related protein 2)
- SHH (sonic hedgehog)
- SIX5 (SIX homeobox 5)
- SLC39A10 (solute carrier family 39 member 10)
- SLC39A6 (solute carrier family 39 member 6)
- SMO (smoothened, frizzled class receptor)
- SOX10 (SRY-box 10)
- SOX8 (SRY-box 8)
- SOX9 (SRY-box 9)
- TAF10 (TATA-box binding protein associated factor 10)
- TAPT1 (transmembrane anterior posterior transformation 1)
- TASOR (transcription activation suppressor)
- TBX2 (T-box transcription factor 2)
- TBX20 (T-box 20)
- TBX3 (T-box transcription factor 3)
- TCF21 (transcription factor 21)
- TGFB2 (transforming growth factor beta 2)
- TGFB3 (transforming growth factor beta 3)
- TGFBR2 (transforming growth factor beta receptor 2)
- VEGFA (vascular endothelial growth factor A)
- WNT11 (Wnt family member 11)
- ZFP64 (ZFP64 zinc finger protein)
- ZIC3 (Zic family member 3)
